Organism: Mus musculus
Source: CellMarker 2.0
Tissue: Liver
Condition: normal

Marker genes (15):
- Ccr9 (C-C motif chemokine receptor 9): experiment (PMID 34900395)
- Cd209a (CD209a antigen): experiment (PMID 34900395)
- Cd80 (CD80 antigen): experiment (PMID 11929763)
- Cd83 (CD83 antigen): experiment (PMID 11929763)
- Cst3 (cystatin C): experiment (PMID 34900395)
- Fcgr1 (Fc receptor, IgG, high affinity I): reported as CD64; review (PMID 31803196)
- H2-Ab1 (histocompatibility 2, class II antigen A, beta 1): experiment (PMID 35276271)
- Irf8 (interferon regulatory factor 8): experiment (PMID 34900395)
- Itgam (integrin alpha M): review (PMID 31803196)
- Itgax (integrin alpha X): experiment (PMID 11929763); review (PMID 31803196)
- Ly6c1 (lymphocyte antigen 6 family member C1): review (PMID 31803196)
- Ly6d (lymphocyte antigen 6 family member D): experiment (PMID 35276271)
- MHCII: review (PMID 31803196)
- Rnase6 (ribonuclease, RNase A family, 6): experiment (PMID 35276271)
- Siglech (sialic acid binding Ig-like lectin H): experiment (PMID 34900395, 35276271)

Cell type: Dendritic cell, Liver
Cell Ontology: CL:0000451
Papers: Intrathymic and extrathymic development of human plasmacytoid dendritic cell precursors in vivo. Blood 2002 (PMID 11929763) | Understanding the Heterogeneity of Resident Liver Macrophages. Frontiers in immunology 2019 (PMID 31803196) | Dissecting the single-cell transcriptomeunderlying chronic liver injury. Molecular therapy. Nucleic acids 2021 (PMID 34900395) | Transcriptional switch of hepatocytes initiates macrophage recruitment and T-cell suppression in endotoxemia. Journal of hepatology 2022 (PMID 35276271)
